Organism: Candida parapsilosis CDC317
Source: Gene Ontology annotations
Aspect: biological process
Evidence codes: IEA electronic annotation

Genes annotated directly (1):
- IRE1 (bifunctional endoribonuclease/protein kinase): acts upstream of or within, IEA

GO term: positive regulation of reticulophagy
Any process that increases the frequency, rate or extent of reticulophagy.
Identifier: GO:0140501
Synonyms: positive regulation of autophagy of the endoplasmic reticulum; positive regulation of autophagy of the ER; positive regulation of endoplasmic reticulum autophagy; positive regulation of ER autophagy; positive regulation of ER-phagy
Parent terms: is a positive regulation of macroautophagy; is a regulation of reticulophagy
Regulates: positively regulates reticulophagy
